# decreased circulating serum albumin level

Organism: Mus musculus (genes given as human orthologs)
Source: Harmonizome dataset MPO Gene-Phenotype Associations
Set type: phenotype
Association: gene-phenotype associations from phenotyping studies of knockout mice
Measurement: association by various assays depending on phenotype

Genes (52):
- ADA (adenosine deaminase)
- ADGRB1 (adhesion G protein-coupled receptor B1)
- AFF3 (ALF transcription elongation factor 3)
- AGR2 (anterior gradient 2, protein disulphide isomerase family member)
- AKAP9 (A-kinase anchoring protein 9)
- AP2A2 (adaptor related protein complex 2 subunit alpha 2)
- ARHGDIA (Rho GDP dissociation inhibitor alpha)
- ARID4A (AT-rich interaction domain 4A)
- ARPC1B (actin related protein 2/3 complex subunit 1B)
- ATN1 (atrophin 1)
- ATP5F1A (ATP synthase F1 subunit alpha)
- B2M (beta-2-microglobulin)
- BPNT1 (3'(2'), 5'-bisphosphate nucleotidase 1)
- CAND2 (cullin associated and neddylation dissociated 2 (putative))
- CD2AP (CD2 associated protein)
- CEBPA (CCAAT enhancer binding protein alpha)
- COL4A5 (collagen type IV alpha 5 chain)
- CPAP (centrosome assembly and centriole elongation protein)
- CYB561 (cytochrome b561)
- DBN1 (drebrin 1)
- ELK4 (ETS transcription factor ELK4)
- ENTPD5 (ectonucleoside triphosphate diphosphohydrolase 5)
- FCGRT (Fc gamma receptor and transporter)
- FGF23 (fibroblast growth factor 23)
- GALNT1 (polypeptide N-acetylgalactosaminyltransferase 1)
- HLX (H2.0 like homeobox)
- INHBC (inhibin subunit beta C)
- JAK1 (Janus kinase 1)
- KLF7 (KLF transcription factor 7)
- LAMB2 (laminin subunit beta 2)
- MAP2K2 (mitogen-activated protein kinase kinase 2)
- MIGA2 (mitoguardin 2)
- MINDY1 (MINDY lysine 48 deubiquitinase 1)
- MPV17 (mitochondrial inner membrane protein MPV17)
- MYL12A (myosin light chain 12A)
- OAT (ornithine aminotransferase)
- PLVAP (plasmalemma vesicle associated protein)
- RELB (RELB proto-oncogene, NF-kB subunit)
- RNF7 (ring finger protein 7)
- RRM2B (ribonucleotide reductase regulatory TP53 inducible subunit M2B)
- SAG (S-antigen visual arrestin)
- SLC25A21 (solute carrier family 25 member 21)
- SLC38A10 (solute carrier family 38 member 10)
- SPTBN1 (spectrin beta, non-erythrocytic 1)
- ST18 (ST18 C2H2C-type zinc finger transcription factor)
- TDP1 (tyrosyl-DNA phosphodiesterase 1)
- TFF1 (trefoil factor 1)
- TMEM68 (transmembrane protein 68)
- TNFAIP1 (TNF alpha induced protein 1)
- UBE3B (ubiquitin protein ligase E3B)
- UBR1 (ubiquitin protein ligase E3 component n-recognin 1)
- WWOX (WW domain containing oxidoreductase)

Link: http://www.informatics.jax.org/searches/Phat.cgi?id=MP:0005419
